Organism: Sus scrofa
Source: Gene Ontology annotations
Aspect: biological process
Evidence codes: IBA biological aspect of ancestor; IEA electronic annotation

Genes annotated directly (3):
- RAD50 (RAD50 double strand break repair protein): involved in, IBA
- TEP1 (telomerase associated protein 1): involved in, IBA; IEA
- XRCC3 (X-ray repair cross complementing 3): involved in, IBA; IEA

Genes annotated directly: involved in, IEA (5):
- BRCA2 (BRCA2 DNA repair associated)
- NSMCE2 (NSE2 (MMS21) homolog, SMC5-SMC6 complex SUMO ligase)
- RAD51C (RAD51 paralog C)
- RFFL (ring finger and FYVE like domain containing E3 ubiquitin protein ligase)
- SMC6 (structural maintenance of chromosomes 6)

Further genes annotated to more specific terms (3):
- XRCC1 (X-ray repair cross complementing 1)
- ERCC4 (ERCC excision repair 4, endonuclease catalytic subunit)
- ERCC1 (ERCC excision repair 1, endonuclease non-catalytic subunit)

GO term: telomere maintenance via recombination
Any recombinational process that contributes to the maintenance of proper telomeric length.
Identifier: GO:0000722
Parent terms: is a telomere maintenance; is a mitotic recombination
Child terms with annotated genes: telomeric DNA-containing double minutes formation (3)
